Organism: Canis lupus familiaris
Source: Gene Ontology annotations
Aspect: biological process
Evidence codes: IEA electronic annotation

Genes annotated directly (1):
- PASK (PAS domain containing serine/threonine kinase): involved in, IEA

Further genes annotated to more specific terms (4):
MTG1, NMBR, MTG2, GRP

GO term: regulation of respiratory gaseous exchange
Any process that modulates the frequency, rate or extent of the process of gaseous exchange between an organism and its environment.
Identifier: GO:0043576
Parent terms: is a regulation of multicellular organismal process
Regulates: regulates respiratory gaseous exchange by respiratory system
Child terms with annotated genes: regulation of respiratory system process (2); positive regulation of respiratory gaseous exchange (2)
